Disease: Skin Carcinogenesis
Species: Homo sapiens
Database: DisGeNET, all sources
UMLS: C1519346
Class: Neoplastic Process

Score 0.1 to 0.3 (2):
- PLAT (plasminogen activator, tissue type)
- TP53 (tumor protein p53)

Score below 0.1, mostly text-mined (192):
HRAS, AHR, CCND1, BCL2, CTNNB1, EGFR, PTGS2, PTPN2, RAC1, STAT3, AKT1, CASP3, CD44, CDK4, CDK6, CYP26A1, DLX3, IL1A, JUN, KRT1, SMAD4, SMAD7, ODC1, TGFB1, THBS1,
TNF, GDF15, TREX2, TRIM32, ACACA, ADA, PARP1, AR, ATM, CD40, CDK2, CDKN2A, CDKN2B, CEBPA, CHUK, CIRBP, CLU, CRABP2, ATF2, CSF2, DDB2, DHODH, NQO1, ELANE, ENG,
EPHX1, ERBB2, ERBB3, ERCC1, F2RL1, F2RL2, FANCD2, FAT1, FGFR3, FOXE1, FOS, FOSB, GABPA, GC, GPX1, HIF1A, HMGB1, HMGA1, IFNA1, IFNA13, IGF1, IL17A, INSR, IRF6, ITGAV,
JUNB, JUND, KIT, LEP, LORICRIN, LOXL2, LTA4H, SMAD2, SMAD3, MGMT, MMP7, MMP9, NFE2L2, NFKB1, NOTCH1, NTRK1, OGG1, SERPINB2, PRKN, PGF, PKM, PML, POLH, PPARG, PRKAR1A,
PRKCA, MAPK7, MAP2K1, PTEN, PTGER2, PTH, PTHLH, RALGDS, RARRES2, RBP2, RIT2, RPE65, S100A8, S100A9, SERPINB4, SDC1, SNAI1, SOD2, SOS1, STAT1, STAT2, AURKA, SUV39H1, TERF2, TGFA,
TIMP1, TLR4, TM7SF2, TP53BP1, CRISP2, TRAF1, TXN, UCP3, UVRAG, VDR, VEGFA, XPC, NR4A3, LGR5, MAPKAPK5, TP63, PEA15, RAB11A, ARHGEF7, IL32, GPR55, KLF4, SLIT2, ROCK2, TBPL1,
EI24, RNF7, LRIG2, FGFBP1, PSME3, IRF9, SPAG11B, YAP1, TRIM16, PDPN, RALBP1, CKAP4, CHEK2, SIRT1, ITGB3BP, NOX1, RMC1, IL22, ASCC1, SIRT6, IL23A, LGR4, PBK, PARD3, MMP26,
RAD18, SPPL2B, RAB25, TRPV4, NSD1, MUL1, SPZ1, TP53RK, SLCO6A1, CBLL2, PRSS55, GSTK1, MIR205, SPAG11A, MICA, H3P10, H3P40
